PMC5364060-NIHMS808256-supplement-supp table1.xlsx-ST1a-LS Pathways Down - Genes-G2M Checkpoint
Homo sapiens, Enrichr library Rummagene signatures

Study: PMC5364060
Set type: gene sets mined from supplementary tables of open-access papers
Resource: https://rummagene.com/

Labelled down (49):
AMD1 AURKA BARD1 BUB1 CBX1 CCNA2 CCND1 CCNT1 CDC27 CDC7 CKS1B CKS2 CUL1 CUL3 CUL4A DKC1 EFNA5 H2BC13 HSPA8 HUS1 ILF3 KATNA1 KMT5A KPNA2 KPNB1
LIG3 MAPK14 MCM6 MNAT1 MTF2 NEK2 NOLC1 NSD2 NUP98 ODF2 PLK1 PRMT5 PRP4K RACGAP1 RAD23B SLC38A1 SMARCC1 SS18 SYNCRIP TFDP1 TFDP3 TOP1 WRN YTHDC1
